Organism: Homo sapiens
Source: Gene Ontology annotations
Aspect: cellular component
Evidence codes: IBA biological aspect of ancestor; IDA direct assay; IEA electronic annotation

Genes annotated directly (2):
- RASSF9 (Ras association domain family member 9): is active in, IBA | located in, IDA PMID:9837933; IEA
- NRGN (neurogranin): located in, IEA

Further genes annotated to more specific terms (20):
AFTPH, AP1B1, AP1G1, AP1G2, AP1M1, AP1M2, AP1S1, AP1S2, AP1S3, AP2A1, AP2B1, AP4B1, CLBA1, CLTA, CLTB, CLTC, CLTCL1, NCALD, SLC18A3, SYNRG

GO term: trans-Golgi network transport vesicle membrane
The lipid bilayer surrounding a vesicle transporting substances between the trans-Golgi network and other parts of the cell.
Identifier: GO:0012510
Synonyms: TGN transport vesicle membrane; trans-Golgi network constitutive secretory pathway transport vesicle membrane
Parent terms: is a transport vesicle membrane; is a Golgi-associated vesicle membrane; is a clathrin-coated vesicle membrane; part of trans-Golgi network transport vesicle
Child terms with annotated genes: clathrin coat of trans-Golgi network vesicle (19); cytoplasmic side of trans-Golgi network transport vesicle membrane (1)
